# dCMP catabolic process

Organism: Gallus gallus
Source: Gene Ontology annotations
Aspect: biological process
Evidence codes: IEA electronic annotation

The chemical reactions and pathways resulting in the breakdown of dCMP, deoxycytidine monophosphate.

Genes annotated directly: involved in, IEA (5):
- UPP2 (uridine phosphorylase 2)
- UPP1 (uridine phosphorylase 1)
- CDA (cytidine deaminase)
- DPYD (dihydropyrimidine dehydrogenase)
- UPB1 (beta-ureidopropionase 1)

Identifier: GO:0006249
Synonyms: dCMP breakdown; dCMP catabolism; dCMP degradation
Parent terms: is a pyrimidine deoxyribonucleoside monophosphate catabolic process; is a pyrimidine deoxyribonucleotide catabolic process; is a dCMP metabolic process
